# primitive pectoral fin abductor

Organism: Danio rerio
Source: ZFIN single-gene phenotypes, by affected structure or process
Aspect: zebrafish anatomy

Abductor that originates at the cleithrum the muscle fibers run in sheets along the endoskeletal disk extending dorsally and caudally from its base. Distally, the muscles insert onto the fin membrane.

Genes whose perturbation gives this phenotype (2):
- aldh1a2 (aldehyde dehydrogenase 1 family, member A2): (absent) aldh1a2<i26/i26>; cz3327Tg; oz5Tg ZDB-PUB-190427-4
- met (MET proto-oncogene, receptor tyrosine kinase): (contractile muscle fiber decreased amount) met<umu7/umu7>; i135Tg ZDB-PUB-190711-9; (decreased amount) met<umu7/umu7>; i135Tg ZDB-PUB-190711-9

Identifier: ZFA:0005651
Parent terms: is a abductor muscle
